# M1-like macrophage, Lung

Organism: Mus musculus
Source: CellMarker 2.0
Tissue: Lung
Condition: normal

Marker genes (6):
- Arg1 (arginase, liver): reported as Arg-1; experiment (PMID 31829999)
- Cd163 (CD163 antigen): experiment (PMID 31829999)
- Cd86 (CD86 antigen): experiment (PMID 31829999)
- MHCII: experiment (PMID 31829999)
- Mrc1 (mannose receptor, C type 1): reported as CD206; experiment (PMID 31829999)
- Nos2 (nitric oxide synthase 2, inducible): reported as iNOS; experiment (PMID 31829999)

Papers: Soluble PD-L1 improved direct ARDS by reducing monocyte-derived macrophages. JCI insight 2019 (PMID 31829999)
